Organism: Arabidopsis thaliana
Source: Gene Ontology annotations
Aspect: biological process
Evidence codes: IBA biological aspect of ancestor; IDA direct assay; IEA electronic annotation; IEP expression pattern; IGI genetic interaction; IMP mutant phenotype

Genes annotated directly (24):
- ROC4 (rotamase CYP 4): acts upstream of or within, IMP PMID:18845687
- HMA1 (heavy metal atpase 1): acts upstream of or within, IMP PMID:16282320
- OHP2 (one-helix protein 2): acts upstream of or within, IEP PMID:12805611
- PRIN2 (Serine/Threonine-kinase): acts upstream of or within, IMP PMID:22211401 | involved in, IBA
- PSAH2 (photosystem I subunit H2): involved in, IEP PMID:41109507
- SHW1 (short hypocotyl in white light1): involved in, IMP PMID:18375596
- SAUR19 (SAUR-like auxin-responsive protein family): involved in, IDA PMID:41776989
- MYB20 (myb domain protein 20): involved in, IDA PMID:41776989
- HFR1 (basic helix-loop-helix (bHLH) DNA-binding superfamily protein): acts upstream of or within, IEP PMID:15705947
- FYPP3 (flower-specific, phytochrome-associated protein phosphatase 3): involved in, IEP PMID:41109507
- AT2G23440 (uncharacterized protein): involved in, IMP PMID:24179096
- FSD1 (Fe superoxide dismutase 1): involved in, IEP PMID:9765550
- SAUR26 (SAUR-like auxin-responsive protein family): involved in, IEP PMID:31325959
- TRXF1 (thioredoxin F-type 1): acts upstream of or within, IGI with TRXF2 PMID:26842981 | involved in, IEA
- PROPEP3 (elicitor peptide 3 precursor): involved in, IDA PMID:41776989
- SAUR20 (SAUR-like auxin-responsive protein family): involved in, IDA PMID:41776989
- SAUR9 (SAUR-like auxin-responsive protein family): involved in, IEP PMID:31325959
- TRXF2 (thioredoxin F2): acts upstream of or within, IGI with TRXF1 PMID:26842981 | involved in, IEA
- SNZ (Integrase-type DNA-binding superfamily protein): involved in, IDA PMID:41776989
- NFXL1 (NF-X-like 1): acts upstream of or within, IMP PMID:16905136
- SPPA (signal peptide peptidase): acts upstream of or within, IEP PMID:11443110
- PAM68 (PAM68-like protein (DUF3464)): involved in, IDA PMID:39544483
- CHIA (chitinase A): acts upstream of or within, IEP PMID:19420714
- SAUR15 (SAUR-like auxin-responsive protein family): involved in, IDA PMID:41776989

Further genes annotated to more specific terms (165):
RPP8, AT1G62480, CSD3, AT3G22690, ERD7, HSP101, ETFQO, SAG21, AT1G12080, XTH4, DEG7, ABI2, AT1G21400, LOX3, AT1G22730, FUS6, PDIL1-2, COR15A, Lhca5, LHCB4.1, ERD15, SAC9, BCB, FAD5, OWL1,
FIB, AT1G02330, AT5G61510, MEA, AT2G18010, KAT2, AT1G62290, CSD1, KEA1, FAD6, AT5G47390, AT5G45630, GP ALPHA 1, PSBO2, CAB3, CRY2, BPG2, ELIP2, SEP1, AT3G02790, BCE2, ANK6, UPB1, AT4G33980, PSBY,
GCR1, AT2G42080, SCP2, GDH1, LHCA2, LHCA3, LBD31, KEA2, HB52, KEA3, MT1A, GolS1, APE2, FED A, CAO, OST1, PSBO1, NAC2, AT1G79600, AT1G54520, AT1G05140, ELIP1, SEP2, LEW1, AtS40-3,
FdC1, LHCA1, AT5G60750, AT5G63190, PHYB, PORA, STZ, YY1, RPL23AA, PIF4, LHCB4.2, SR45a, TIL, ASN1, PSB27, VAR2, PIL6, VTE1, AT3G48390, ACT2, AT4G26555, SAUR28, LHCB5, PHYA, CS26,
LHB1B2, MYB10, DIN4, AT2G44670, LHCB4.3, CSD2, AT1G29640, SWEET17, ACBP6, Lhca6, AGY1, RPL23AB, ZKT, AT5G08560, ZF14, CAB2, PD1, AT1G76570, RPN12a, MYB27, POR C, AT2G28400, TCH2, PORB, LHCB3,
ECIP1, CRY1, LEA14, LHCB2.3, PHR1, ATH13, GHR1, COP1, STN7, GPT2, AHL22, VAR1, ERF6, PGR5, RHL41, COR27, OHP, LHCB2.2, NSI, LHCB2.1, CHL, ROF1, DIN9, MYB60, LHCA4,
TCH3, AT3G19480, BIA1, BRI1, IM, FHY1, CAB1, MYB30, ACBP3, MRL7-L, IAA20, MYB29, PHS1, AT1G11700, BEN1

GO term: response to light intensity
Any process that results in a change in state or activity of a cell or an organism (in terms of movement, secretion, enzyme production, gene expression, etc.) as a result of a light intensity stimulus.
Identifier: GO:0009642
Parent terms: is a response to light stimulus
Child terms with annotated genes: photosynthetic acclimation (11); response to high light intensity (80); response to low light intensity stimulus (30); response to absence of light (62); response to very low light intensity stimulus (2); cellular response to light intensity (13)
